Pathway: Dasatinib Inhibition of BCR-ABL
Species: Rattus norvegicus
Database: PathWhiz, Enrichment Map gene sets
Identifier: PW032594
Note: members projected from human orthologs

Genes (17):
- Bad (BCL2-associated agonist of cell death)
- Bcl2l1 (Bcl2-like 1)
- Cbl (Cbl proto-oncogene)
- Cdkn1b (cyclin-dependent kinase inhibitor 1B)
- Crk (CRK proto-oncogene, adaptor protein)
- Crkl (CRK like proto-oncogene, adaptor protein)
- Gab2 (GRB2-associated binding protein 2)
- Grb2 (growth factor receptor bound protein 2)
- Jak2 (Janus kinase 2)
- Mdm2 (MDM2 proto-oncogene)
- Mtor (mechanistic target of rapamycin kinase)
- Myc (MYC proto-oncogene, bHLH transcription factor)
- Pik3r1 (phosphoinositide-3-kinase regulatory subunit 1)
- Skp2 (S-phase kinase associated protein 2)
- Sos1 (SOS Ras/Rac guanine nucleotide exchange factor 1)
- Stat5a (signal transducer and activator of transcription 5A)
- Tp53 (tumor protein p53)
